Relations of Homo sapiens SNURF in MSigDB transcription factor motif sets, through Pathway Commons

SNURF has its expression controlled by NRF1; YY1.